coenzyme biosynthetic process (GO:0009108)
Caenorhabditis elegans, WormEnrichr library GO Biological Process GeneRIF Predicted zscore

Set type: genes predicted for the term from their co-expression with genes already linked to it

Genes (200):
alp-1, gsnl-1, alh-3, ads-1, tag-297, gcst-1, bas-1, Y54F10AM.8, ZK1025.2, C14H10.3, inx-16, tpi-1, cpz-2, gst-26, ZK809.8, elo-3, zig-12, acs-14, haf-4, W04E12.7, nrfl-1, mrpl-22, pgm-2, rps-3, taco-1,
ipgm-1, dec-7, vha-20, col-173, F16F9.4, mxl-3, ptr-11, strt-10, Y47D9A.1, vha-11, dhcr-24, rpsa-1, cox-15, fkb-3, ptc-3, ras-2, T06G6.6, W10C8.5, slc-36.2, nhx-2, fce-1, prdx-3, T03D8.6, nep-22, cept-1,
pcp-3, xdh-1, inx-15, dlat-1, pmp-2, bcat-1, ZK1321.4, tba-4, ctsa-3.1, anmt-2, AC3.5, dpy-8, dpy-5, mrps-27, spl-1, gly-8, rps-4, oac-46, rps-18, R07E3.1, nas-15, idhg-2, rpl-19, rol-6, rpl-17,
mlt-8, daf-22, nfs-1, lev-11, nhx-9, sqt-1, tyr-6, F38B6.4, dpy-20, K05C4.2, phb-1, F09B12.3, gas-1, sqt-2, gly-5, mua-6, oatr-1, unc-27, nhx-8, dpy-13, nspg-13, srf-3, adt-2, C18B2.5, F58A6.1,
ZK1025.8, mrpl-4, Y43C5A.2, glt-1, etfa-1, tald-1, mrps-30, adsl-1, C33D9.3, col-168, T08B1.1, alh-6, K02E11.10, Y116A8C.27, dpy-9, cyn-1, smd-1, T16G12.1, apy-1, test-1, K09G1.1, acds-10, mppa-1, ZK1307.1, pho-1,
acox-1.4, pcp-1, pmp-5, spin-1, catp-7, nhl-1, smp-2, gst-27, col-17, far-8, F07A11.4, F53B3.6, dhs-3, mans-2, ola-1, dap-3, bckd-1B, maph-1.1, adk-1, vha-6, K02D10.1, ptr-18, dpy-4, lon-3, let-754,
F56F10.1, Y32F6A.4, lbp-6, rpl-24, aagr-4, acs-5, act-5, itx-1, pmp-4, fmo-4, gta-1, rps-14, K09E2.3, ptr-14, csq-1, ugt-17, C38H2.2, ampd-1, atn-1, eelo-2, cpr-5, nas-37, ech-5, C23H3.2, grd-1,
rps-3A, plc-2, mct-3, ifb-2, rpl-3, trak-1, F09E5.3, R119.3, asg-2, rps-11, ucr-2.2, scav-1, C05C8.7, spig-11, clec-57, lep-5, got-1.2, rpl-6, cgr-1, haf-9, ZK1025.3, exc-15, dsc-4, tdo-2, dhs-28
